# MYF6 (myogenic factor 6)

Organism: Homo sapiens
Source: ChEA3 tissue library, muscle
Content: genes co-expressed with the factor in samples of this tissue

Co-expressed genes (300):
PFKM, RETREG1, DCAF6, MAST2, TACC2, POLR3E, CLTCL1, ATP1A2, ARRDC2, STAT5B, KIF1C, RPUSD4, OPTN, FHL1, TBX15, ABLIM2, RORC, RBFOX1, MYPN, CLCN4, RAF1, CAND2, TRDN, PLA2G4C, EEPD1,
MYOZ1, CASTOR3P, AMPD1, ADCY2, SLN, ALDH1L1, SETD3, CAP2, PRKN, CAMK2B, HSPB8, PDLIM3, GPHN, FAF1, ASB8, COQ8A, GKAP1, GMPR, CACNA1S, ART3, PACSIN3, TNNI2, C19orf47, RYR1, MYBPC1,
ANKRD23, MAPT, PADI2, TCEA3, RAD23A, NRAP, TP63, TTLL11, ANKRD39, KAT2B, CORO6, WHAMM, FEM1A, MAPKAPK3, LMOD3, CASQ1, JPH1, CUL4A, MYOT, SVIL, PYGM, PCBD2, DGLUCY, USP13, RNF123,
SEMA4D, NDRG2, LRRC2, OGDH, MACO1, TFEB, DHRS7, DAPK2, MYH14, TRIP10, PHKA1, CSDE1, TXLNB, PRKCQ, THRB, UCP3, IPO13, COBL, CPEB3, CIPC, SFMBT1, TRIM54, ECPAS, KLHL30, PGM1,
EYA4, DCAF8, LIMCH1, PGPEP1L, USP19, HJV, P2RY2, KBTBD12, TNNT1, KCNJ11, NRDC, CLIC5, SCN4A, TMCC1, PDE4DIP, PNPO, FYCO1, CACNA2D3, FBXO32, TMOD4, TSPAN7, PPP1R3F, MYOM2, DNAJA3, FHL3,
BIN1, HAGH, CEP85, RPL3L, LMOD2, FXR1, GID4, EGLN1, STIM1, NEU3, MYBPC2, DEPTOR, ATP2A1, EPM2A, STYXL2, TADA2B, UBAC1, LRRFIP2, DDIT4L, SLC25A42, TNNT3, KIF1B, CEP68, C22orf39, DTNA,
CFAP61, SRL, STAC3, EEF1A2, ENO3, KIAA0408, NFE2L1, PALMD, C10orf71, TBC1D4, UBE2D4, FBXO31, PHKG1, C1orf21, CNNM3, LRRC30, CNBP, DYM, MTMR10, UBE2QL1, HEXIM2, DUSP26, ILRUN, PTPN3, SYTL3,
MBP, TOM1, APOBEC2, PHKB, TCAP, GHR, HOMER2, USP38, SMTNL2, TMEM38A, WI2-1896O14.1, CAB39, EIF2B3, MROH8, OSBPL11, FSD2, SGCG, GAMT, RNF144B, MTUS1, ZNF438, SLC2A4, ANKRD40, ADSS1, CAMK2A,
NMNAT3, SATB1, CAMK2G, USO1, MYO18B, DIS3L, UBE2G1, CLCN1, ASB2, USP25, PRKAR2A, RNF157, KPNA1, NEURL1, UQCC1, TAPT1, FBXO34, SPTB, CUTC, SESN1, MSS51, PLCD4, ZNF76, PKIA, CAMSAP1,
GFM1, KEAP1, AKAP1, ANK1, ZFP3, IP6K3, RABEP1, GIMAP4, KPNA4, RTN2, PATJ, CACNB1, RPP14, ZBTB47, MKNK2, SRPK3, TNNC2, ASB16, KLHL33, KPNA3, MAOB, PARVB, PPP3CB, SLC16A10, SLC25A12,
TMEM233, SLC2A5, NDUFS1, ADHFE1, CRY2, SMYD4, ASB14, SMTNL1, DYRK1B, ETFDH, KANSL3, FXR2, CDK5RAP1, SLC49A4, DES, KIAA1217, ARHGEF10L, NOP9, AGMAT, RILPL1, IL12RB2, FAM13C, SIX4, FLII, KLHL27,
C2orf68, GIMAP5, MYOZ3, DCUN1D2, ASB4, WWP1, POU6F1, ASB11, KCNA7, FBXO40, COQ7, COX7A1, CBX7, CACNG6, TARS3, NGRN, SSH2, FBXL17, PFKFB1, ZNF41, CALCOCO2, SRRD, ZBTB18, SEMA6C, KCNS3
